ZNF511 (zinc finger protein 511) (part 1 of 2)
Homo sapiens, GTRD 20.06

Method: at least one ChIP-seq meta-cluster of the factor in the promoter, -1000 to +100 bp from the transcription start site

Bound genes (5760):
SLC17A9, DENND2B, TRMT61A, LTO1, BCAT1, TMPO-AS1, INPP5K, CDK4, EIF4B, NSD3, SPG21, SLIRP, MIR4522, AGK, HMGN3, RPL36A, ZNF611, NUS1, AC016738.1, HBEGF, FUT5, GPATCH3, AC246785.3, PDXDC2P-NPIPB14P, ALOX12P2,
GTF2IP12, LRRC59, SNORC, SCML2, LOC100505985, PSMD3, DPY19L4, SNRPN, ENSG00000234688, AGMAT, SLC25A13, TMEM150A, BCAS3, AHCY, PYY, MAFA, MADCAM1, PLK3, AL355870.1, ZCCHC2, DNAJC18, POLR2L, FOSL2, TRIM44, DYNLT2,
MCM6, HS6ST1, TIA1, FAM222A, ERLEC1, CPED1, GUSBP5, ENSG00000279663, RFFL, AKAIN1, ACSL5, USP22, RBM25, PRKCQ-AS1, PDCD6IP, RAP1GDS1, FAF1, APOLD1, FMNL2, LINC00528, ZNF646, UROS, WNT2B, OTUD6B, YWHAQ,
SNX17, PWWP2A, ABCB4, NANOS1, MERTK, TPH2, AL645608.1, ING1, CHPF, ARID2, NME1-NME2, CHMP6, PLOD2, SEPTIN2, ZNF280C, AC124861.1, ZNF461, CASD1, SLC22A4, MINDY2, SLC71A2, SAMD8, PRKDC, ACIN1, AL137802.2,
CSTF3, FAH, DOCK4, ENSG00000198211, CCNJ, VAMP8, LUZP1, STX5-DT, CEP112, DQX1, RIPK2, RTKN, ID1, CCT6A, EVI5L, AC092944.1, HEXA, FOXM1, RNA5SP19, LOC100128362, AACS, FMNL3, ATP5MG, METTL22, DMTF1,
ENSG00000239969, GRN, ACTN1, SNRPG, ENSG00000204709, AL139246.5, CDR2-DT, UBE3D, AC023509.3, ENSG00000262801, ENSG00000234233, CCDC107, DCUN1D3, CLYBL, ENSG00000111780, PSMD14-DT, TAF2, MRPL16, MATCAP2, PIGBOS1, ZNF451, LRRC8A, TSEN54, IER3, AC020656.1,
TOR1A, XNDC1N, EBPL, AC010654.1, ERCC6, AC079305.1, APTX, AL356488.2, PDXDC2P, VMP1, CILK1, RSAD1, LOC124900372, LINC01547, SLC38A6, EOLA1, PWWP3A, CCNB1IP1, BTK, RPL22L1, TMEM179, SERPINI1, ADAP2, SFT2D3, SIPA1L3,
RNU1-6P, CACNA1G, CEP350, FASN, PBK, TK1, VAT1, ERMARD, RNASEH2C, TDRKH, AC245014.1, SMG6, CNOT6, ALDH3A2, ENSG00000267278, M6PR, PARAIL, ANTKMT, SMG1, ENTPD1-AS1, ERCC5, THUMPD2, WDR11, TMEM68, CA5A,
NABP1, AC093904.1, ILKAP, CHDH, IER3IP1, TGM2, DPP8, AC139530.1, ABR, AZIN1, MIR4672, LYRM4, SMOC1, AC012306.2, RELB, POLR3G, TM7SF2, CUL9, TRIM67, MBLAC2, MSI2, DARS2, SORBS2, LINC03100, RPL23AP21,
ATMIN, LINC02614, C8orf76, STEEP1, LOC107984851, ZKSCAN3, MGA, ATXN1L, ITCH, GPCPD1, ACSF2, SLC39A5, KANSL1-AS1, ENSG00000246250, ENSG00000139323, RPL19, CCNT2, LGR4, PCSK9, ENSG00000274430, CBX3, CASKIN2, RPL3, USHBP1, ATP6V1G2,
NKD1, MAPK14, LINC02453, RNF103, ENSG00000212127, ENSG00000227036, RPL37A, LINC03065, RING1, RAB11FIP1, LCK, DTD2, SLC2A9-AS1, CTDSP1, SLC39A6, TXNDC15, UBFD1, APOB, ROMO1, CEP83, CDK11A, MIR132, TMEM203, KNSTRN, CDV3,
PTCD1, ACTR3, FUT1, MEIS2, CCDC97, CCND3, PPOX, APOBEC3D, DDX17, NTMT1, ZSCAN9, PLSCR1, ENSG00000230955, CAMK2B, IGDCC4, ANKRD16, TPRG1L, NPHP1, SNAP47, C1S, DNAJA2-DT, ARL14EP, ENSG00000236519, SPTLC2, ELOVL6,
LRRC46, TEN1-CDK3, ENDOV, SPTBN4, RRBP1, UBE2R2, P4HB, HDGF, PABIR2, SNHG1, CAMK2N1, MATN1, AC009902.3, ATR, ENSG00000248925, CPEB4, C12orf57, TFEB, ZNF827, DPAGT1, HCG9, MFF-DT, ENSG00000264668, LOC101927993, KDM5A,
SF3A1, AC015912.1, TOB2, ZSWIM4, LINC01767, U91324.1, PTGES3, PPIL4, PLEKHG2, KATNAL1, SYCE3, EEF1A1P23, TF, TRAPPC8, ENSG00000228274, LINC02739, NCAPH2, CIRBP, WRNIP1, WWC2, NKAPP1, SEZ6, MTFMT, C5orf15, SIN3A,
AC145285.2, MIR5091, HECTD4, LTAP1, ENSG00000260927, DRAP1, FAM86B1, SCN4B, PIM1, PRELID3A, EIF4EBP2, HNRNPAB, EZR, IVNS1ABP, MAP2K7, BUD13, HNRNPA1, NUDC, ANKS3, ENSG00000264772, DNPH1, BBS1, CIMIP2C, AFAP1, RAD51AP1,
MYO1B-AS1, FIBP, FASTK, NORAD, R3HDM2, SEMA3G, ESYT3, AC011005.4, CELSR1, CLK3, KMT2D, ELP3, MED12L, TBC1D15, MAP2K6, RNFT2, MRPL10, CREBL2, TMEM121, EPM2A-DT, DUS1L, ALG1, CTU2, AL137856.1, EXOC3L1,
HIBCH, TMEM242, AC016831.1, LOC100996660, ENSG00000213888, NSD2, PKM, GTPBP4, RXRA, ENSG00000280987, TMEM14A, HDAC4, ENSG00000244619, NACA, ENSG00000267174, GPR19, LFNG, RPS6KC1, KLHL20, NDOR1, CTNNBIP1, AMMECR1L, NOS3, TSPAN4, EPCIP-AS1,
MINDY2-DT, ZNF687, SEPTIN9, DRG2, HSD17B14, CMTM3, PIGL, CSNK1A1, ENSG00000261420, ZNF280D, HTT, ARFIP2, SEC14L5, ZNF491, YIPF2, SLC39A11, OS9, CFAP69, COIL, SLC16A3, FKBP7, LINC01409, EVL, SLC34A1, TYMS,
OXA1L-DT, MCAT, TOMM5, RHBDD2, GNAI2, STX18, ENSG00000225650, BAZ2A, ENSG00000225138, RPS17, ENSG00000272259, ZNF69, PSMD2, HMGA1, RN7SKP175, ZCCHC9, LASP1, ENSG00000230438, MXI1, TAB3, SLC25A25, DNAJC9-AS1, DRC4, TTI2, JADE1,
RPL24, CENPA, VRK3, RPRM, MED21, ACTRT3, HSPA6, CUTC, ENSG00000272869, UBE2G2, SRFBP1, ARHGEF17-AS1, ZC3H11A, RCHY1, LOC124904048, RPL34, ZNF517, RPA2, RFC1, SNF8, ENSG00000259827, RPL36A-HNRNPH2, RNU4ATAC, KRTDAP, SLC9D1,
SAAL1, H1-5, VMAC, SHF, NOL4L, PCLAF, ENSG00000276386, FOS, SURF6, GOLPH3, PITPNA-AS1, EPS8, INTS14, YTHDF1, LINC02724, ENSG00000256966, TMEM39A, WSB1, IRS1, ENSG00000238058, SAP30, ITGB5, PDIA3, GPR17, AL358613.2,
ENSG00000266904, CUEDC2, NKAPD1, KLHL21, ABHD11, CKMT2-AS1, TNS1, RNA5SP60, HDHD2, SRSF7, TSNAX-DT, MOGAT3, MTIF2, ENSG00000249669, UBE2D4, RNU5E-4P, ENSG00000257052, SLC12A1, TOP3B, PDCD10, DCTD, FOXN3, ZNF721, MST1L, PHF21A,
ZNF473, AC134312.6, CDK5, TMEM59L, FASTKD5, PSMA4, ASPM, PATL2, ENSG00000261884, TST, GCA, SMLR1, ZNF148, NPM3, TCIRG1, AAK1, MAP4K1, CXCL12, AARS1, LDAH, EXT1, TRIAP1, SLC6A6, MSH6, ENSG00000259060,
PAIP2, MECR, ENSG00000267084, C11orf52, RABGEF1, GPATCH4, TBX2, MCAM, NFE2L1-DT, PLBD2, ERCC1, RN7SL353P, VPS35, CYP2U1, CATSPERD, EIF1AD, ZNRF3, SERTAD3, TRIB3, ADGRL1-AS1, NQO1-AS1, RND3, SOX13, AP3B1, ENSG00000280303,
CHMP1B, CLCC1, MRRF, SPOUT1, NUP43, MNS1, TEX19, ATP6V1B2, NPLOC4, F11R, AC021016.3, LMF2, ATF5, ZNF397, INTS6-AS1, ZNF317, LOC100288637, ZNF878, NMRAL1, TMEM82, LEMD2, MAP3K12, ZNF252P-AS1, CYB561A3, LGALSL,
COPS5, DUSP6, WDR83, DNAAF19, AC104695.4, MDM4, H2AC17, MAN2C1, TRIM13, LINC01275, MLLT10, CHMP3, KCNQ2, ENSG00000244513, ENSG00000256030, FAM76B, SPCS2, TUFT1, SPRY1, AATBC, SNRNP48, AJ003147.2, SNX4, PAQR4, LSM5,
ROCK1P1, POLR1H, CEP120, ENSG00000263020, MRFAP1L1, XTBD1, TLE2, RPL26, SMAGP, CHTOP, NHLRC3, MFN2, DFFB, LAMTOR5, ZNF282, GRK4, ARL2BP, ZNF7, ADCY6, FBXO34-AS1, RNVU1-34, APP, RNA5SP155, RPP38-DT, YAE1,
CLN5, KDM3A, ZNF350, SELENOT, BYSL, PCBD2, ENSG00000245904, RN7SL2, ELOVL2-AS1, ISM2, CGN, PPIL6, PDPR, USP34, DRC9, LMBRD2, ENSG00000245750, TEFM, ENSG00000260498, TTLL13, RIPK1, ENSG00000186854, MAP2K1, NDUFC2, INSR,
BCR, H3-3B, GINS2, FRG1HP, NOS1AP, ENSG00000268790, SNRNP25, EGLN2, TM9SF4, TGIF2, BCL2L11, PGAP4, TBC1D8B, CRELD1, WDR5B-DT, GCDH, ALKBH2, UTP3, PSMC2, HIPK1, CAPRIN1, ZFAND3-DT, LOC122526780, C1GALT1C1, PPP1R12C,
SLC35E2B, BCDIN3D-AS1, VWA8, MTCO3P12, LOC107986277, DBNL, ENSG00000271040, UBE4A, POLR2E, ENSG00000252192, EIF1AY, SCD, EBLN3P, RNF8, CDK9, PM20D2, WDR35-DT, MEIS1, TSPAN31, MIR549A, LNPK, AP3S1, RNF115, ENSG00000228839, SPATA20,
ZNF697, EPCAM, BRSK2, ENSG00000244300, JRKL, AC008686.1, AC133919.1, PDCD6, ZSCAN16, RNPS1, RNU6-883P, ZNF212, ITPR1-DT, FAM20B, AL360270.3, ATRX, GFM2, OPRM1, IKZF3, ENSG00000275406, ELAC2, ENSG00000234535, PCTP, LOC124900476, ZNF277,
KAT8, RNA5SP283, ADGRG6, RMDN2, ENSG00000279140, TRAPPC6B, DPH5-DT, ENSG00000259579, GRB7, SMARCD1, AC008592.2, EIF4EBP3, ENSG00000263063, MCL1, SNTG1, NRN1L, OXSM, MRPS2, ENSG00000227775, ZZZ3, RPL18, NR1D1, CLOCK, C6orf52, MAD2L1BP,
PMS2, CCDC124, RNASE11, ENSG00000268107, GGCX, MNAT1, MAPK6, NFKBIE, GLRX, ENTREP3, KLRG1, N4BP1, GRSF1, UHMK1, ATG4B, C1QBP, IFTAP, KDM1A, AP2M1, PCSK1, RAN, MAP2K3, ZMYND8, SLTM, AC004825.2,
FRA10AC1, ADAM17, SYS1, ENSG00000277072, HAUS3, ENSG00000167774, AP2A2, APOL2, DGCR8, RELL1, SLC38A2, FAN1, GPN3, TBC1D20, ZNF639, BMP4, ZNF589, PUS7, RGCC, KCTD21-AS1, TSFM, EIF5A, PPP1R11, TBC1D8-AS1, ABI2,
POLD3, NEK7, LINC01770, CACNA2D4, TPM3, ENTR1, ZMAT2, AC025165.5, ADPRM, PSMD6, EPN1, FAM86B2, SERINC5, SLC71A3P, TNRC6C, CDK1, NSUN6, NSG2, Z98752.4, RASSF7, STAM-DT, DTWD1, POLD1, USP3, NIFK-AS1,
SECISBP2L, FGF21, CCT4, NR2F1, ENSG00000226239, PDE6D, ZNF773, GK5, KIF12, CCDC77, FGGY, FAU, ARF4, ENSG00000255921, NFKBIA, METTL3, DCAF11, DONSON, TMEM186, VPS18, SCAND3-AS1, MAP2K2, HNRNPH1, ZSWIM9, ENSG00000247844,
ARMC7, DANCR, CRYGS, TMEM129, KANSL3, RNVU1-19, TBC1D12, DDB1, SLC31A2, RBM14-RBM4, MARCHF5, INTS12, CCAR1, RN7SKP92, MVK, DTNBP1, MIR6853, TIMM50, BDH2, KAZALD1-DT, SCFD1, RANBP3, FBXO6, AKAP2, UBALD1,
PIGW, HDAC2, NPDC1, MZT1, DDX51, MAPDA, RRS1, ZNF580, ENSG00000246334, ENSG00000228933, SPAG4, ENSG00000272888, RPL26L1-AS1, HAAO, SYT7, PPP3R1, LINC01843, AC004895.1, DPH1, ENSG00000225969, PIMREG, KAZALD1, MOCS2-DT, CNTNAP5-DT, TMEM268,
RPUSD4, HMGB2, OARD1, PTEN, ARFGAP3, RNU4-1, SOX5, TDP2, RANBP2, ENSG00000276470, GDAP1, ACBD4, EOGT, TFAM, SNORD15A, AL365436.2, MIER1, FLRT3, B4GALT3, ANKRD34C-AS1, LETM1, CTDSP2, MAD2L2, TKFC, ENSG00000237980,
IGF2BP3, USE1, HDLBP, GATC, NOC3L, NPRL3, AP005329.3, FBXO22, SCG3, MRPL32, C5orf24, CCND1, C19orf73, PLAUR, XYLB, BAP1, POLR1HASP, SMG8, Z93930.2, CPS1, AIPL1, BZW1, PTK6, SLC25A40, MINK1,
ENDOG, PNPT1, VIRMA-DT, DLST, PPP4R3B-DT, HSPA2, ISG20, ENTPD3-AS1, AC083900.1, AKR1C4, TEX2, AC009309.1, LOC100131496, CCDC88A, JSRP1, CPSF4, AC068831.6, UNC80, NARF, MRPL49, DYRK4, ENSG00000273432, MRPL28, LRCH3, USP2,
STUB1-DT, NUP58, PDCD2L, TVP23B, RNVU1-7, RNU5F-1, PROCA1, PHKB, ST3GAL2, ENSG00000274322, AC068473.5, ATP5MF, RBX1, HSP90AA1, PCDHGB1, CFAP57, ENSG00000267001, AC103724.3, API5, PRKD3, CTSD, ADRA1A, ENSG00000229167, NPPA-AS1, GARRE1,
RN7SL832P, FBXO3, AC012485.2, METTL9, NUDT8, DEF6, SERPINA1, YIPF7, LIPA, ENSG00000237301, ENSG00000262099, VDAC1, NUDT7, PEX11A, RPL27A, DNAJC25, CSK, DIDO1, LUC7L, CALCOCO2, RNASEH2A, NDUFAF7, PYGB, ITGA2, ENSG00000261522,
RNF185, PPP3CB-AS1, ZFP90, RNA5SP146, TMEM127, THUMPD3-AS1, ATP6V1G2-DDX39B, CDCA3, SLC43A1, GTF3C5, EEF1AKMT3, PIH1D2, GEMIN6, HNRNPF, SSTR5, ELAPOR1, CLN6, SGK1, LY6S-AS1, ADGRA3, CHD2, ENSG00000236318, ITGA3, AC008572.1, WDR48,
DHX34, TRIM15, FNTA, MYL12A, ENSG00000228624, ZNF48, UBE2F, PFDN2, SDK1, EGOT, NOC2L, PDPR2P, CHRAC1, GAN, GALK2, PPFIBP2, RBAK, ANKRD31, SNHG32, MIR4664, AP002478.2, ENSG00000248461, PTMA, ECI1, FABP1,
ENSG00000253320, ZBTB1, IMMP2L, NECAP2, MRPL58, ADIPOR2, EML2, MAP4K1-AS1, RHOJ, ENSG00000004866, ABHD5, UBR4, ENSG00000196605, BCAR1, ANAPC16, FAT1, NBPF11, YPEL1, JAML, MIR5093, SLC38A1, ZGPAT, RASAL2-AS1, FBXO25, AL133396.2,
SLC39A8, ZNF747, NOP10, TMEM79, MAPK8IP3, ENSG00000259066, CEP89, PAFAH2, NAA50, ENSG00000230952, NFYB, AL109945.1, DDX19A-DT, DENND5B-AS1, ENSG00000273084, CHRNA4, C1RL, INHA, ENSG00000251131, ARHGAP19, DDX56, DDX23, NLE1, STAT3, SMIM7,
TNFAIP3, DSP-AS1, SMAD7, NUBPL, MIR5707, HSF2BP, AC025048.1, BBIP1, ARL1, ENSG00000224579, RNU2-2, DLC1, AC091045.1, PCDHB13, EPOR, P2RX6, ENSG00000249740, ENSG00000267852, FRRS1, DET1, ENSG00000188002, CHMP7, SLC12A2-DT, RAD50, MBD1,
TTC8, EFCAB13, USP2-AS1, DHX16, QKI, PPM1J, EAPP, WDR37, POP7, RARA, TIPIN, PRKCZ, EDC4, RBAK-RBAKDN, FKBP3, TNFAIP2, NKAP, ENSG00000234509, NFATC4, C1D, TXLNGY, CENPO, RUSF1, ENSG00000263934, GTF2H4,
RBM26, ALG9, SMC4, MFAP3, VPS52, RNU6-1276P, CTR9, ENSG00000282827, CENPX, GLTPD2, RTKN2, ABHD14B, AC103952.1, FSIP2, EXOC2, SUDS3, PHLDA3, SSH2, ENSG00000282206, MRPL53, LSG1, COMMD1, DUSP3, CERS5, GTF3C1,
POLR2J4, IGHMBP2, TMEM131, KLHL18, MBTPS2, LYZ, AC242426.3, POLDIP2, STRADB, PARN, BET1, PIGG, ENSG00000233396, SMIM29, MNT, PPP4R3B, GALNT12, TOMM7, FAM222A-AS1, SLC9A7, NUP205, RNU5E-1, MISFA, BTD, ANKRD13C-DT,
LDHA, MRPL12, TOR4A, GOT2, ZCCHC7, EEIG1, ENSG00000228288, FTX, XKR9, NLGN2, EXOSC3, ENSG00000261553, ENSG00000242198, HCG27, RNU4-2, IFT20, TMEM192, PSPH, CXADR, VPS33B, KCTD5, AL513320.1, GATA2, SYN3, APOBEC3B,
AC243571.2, LRRC75B, AP001880.2, KNL1, ALKBH1, SMARCAD1, ASB1, WWP2, C10orf88, KCTD14, ENSG00000236514, LINC00910, MLEC, ANKRD2, PPP1R8, MIR194-2HG, AC137630.3, SLC19A1, AC008434.1, DNAJC2, CPA3, TUT7, EPS8L2, ZNF799, GOLGA5,
ACTG1P25, HSPA2-AS1, H3P41, MYO1B, ATF7IP, BAD, XPO6, AC108134.2, KIF22, PRODH2, TMEM170B, FLJ30679, PEBP1, MATR3, HSPA8, EFTUD2, STC2, ITGAE, KARS1, MYO3B-AS1, GJC2, RBM3, RPRD1B, HID1, EVI5,
HERC3, NFATC3, TSKU, KLF11, RSPH3, TLN1, SOD2, AC009133.4, SMYD5, PPM1G, TBC1D19, SLC50A1, TNFRSF10A-DT, KIF9, NDEL1, SLC51B, JRK, CEACAM16-AS1, ZNF764, RER1, AC010761.5, ENSG00000231188, MORN1, MAIP1, MRPL14,
TIMCC, DHX8, ELP2, LINC02193, CDKN1A, CCDC25, ARRB1, ISG15, LINC02366, SHTN1, NHP2, MIR5696, ENSG00000259235, UROD, DSP, NUP54, SHLD3, PELI1, RTBDN, SMG1P1, KLF6, UBAP1, SLC6A12, PPP6R2, TIMM10B,
SP3, MIR5588, KANK1, RPL35, RNVU1-6, AL158152.2, TAGLN2, NCOA4, DGCR2, TRIM46, ENSG00000225506, ABITRAM, SLC68A1, PEX12, GPX1, ZBTB45, ENSG00000260404, AC017100.1, RFX3, ATOSB, PRKG1-AS1, ZNF605, LSM14B, LARS1, TRIM23,
ZBTB24, NDUFS2, B4GALT4, UGT2A3, STK16, PRSS27, PHF7, AC118553.1, IPO4, SDHAP4, SNORD46, CATIP, RTF2, CGRRF1, TNPO1, ARL17A, PMPCB, HMGCL, DDX39A, LACTB2-AS1, NDUFV2, MRO, MKLN1, PRPF40B, RESF1,
OSBPL7, UBOX5, UBL5, ENSG00000278400, HRCT1, UQCRC1, KHDRBS1, ENSG00000234279, CBL, NEK8, SSNA1, JMJD4, RIF1, BCKDHA, SOD1, TMEM33, ENSG00000280362, ARL5B, SCRT1, PON3, ENSG00000229388, BRIX1, ANKRD54, VPS41, PRKCA,
NDUFB10, ONECUT1, ENSG00000200084, MRPS10, TSC22D2, THAP4, CCNC, AC026803.2, PACSIN2, ADAT1, NDE1, ZBTB41, PCDH9, HYAL2, GUSB, SH3BP4, ENSG00000236255, SOCS3, ADPRS, CSNK1G2, DHX33, A2M-AS1, PIK3R4, MIR193BHG, HNRNPA2B1,
AL627171.1, AGFG2, HAL, MINDY1, RNASEH1, MKRN1, CATSPER2P1, CCDC13, AL139412.1, RBSN, ABALON, OTUD4, IRF2BPL, GNL2, IQCH, TMEM175, SSB, TSNAX-DISC1, NSL1, CHST14, SAP30-DT, H1-0, KCNH1, SNORA13, PACRGL,
RN7SL521P, CENPT, OAS3, CHMP4C, NUAK2, RPF1, NME1, TMEM41A, TUFM, CAMSAP1, RESP18, SEH1L, STK24, WDHD1, ACTL6B, ENSG00000279901, MIR4733, DUSP28, CAPNS1, PNRC1, DKK1, Z93930.3, ENSG00000257433, CANX, ORC6,
ACSM1, TM9SF2, FZD5, NES, DKKL1, EPHA2, LINC03064, CCNJL, MGAT1, ENSG00000259215, ZCCHC4, TADA2A, TRIM28, PRPF3, SHOC2, AC016405.2, PSMG4, RNU7-27P, RPSA, ENSG00000235790, CEP170B, SNRPE, TUBA4A, GOPC, ZNF575,
CCDC24, ENSG00000228903, PPP1R3C, AC131235.3, ZC3HC1, TMEM91, PIGT, PDE4C, CPEB3, PTRH2, FANCI, CLDN7, FOXN2, TANK, CPLANE2, FBXO21, ESCO1, ZNRF3-AS1, OBI1, POT1, RP9, NUDT9, PLAGL2, PABPN1, NUDT3,
CYP27A1, MIR5787, ZNF283, SACM1L, GABARAPL1, SKP2, DNAJC16, ENSG00000259943, MIR6081, ZRSR2, PTK7, RGS14, NOP58, TRUB1, STAP2, SRBD1, HEXA-AS1, RNU6ATAC, MRPS25, ENSG00000203546, NENF, AC105935.1, DPF2, ENSG00000258591, ENSG00000229204,
ZSWIM7, PKLR, FGFR1, HOXC9, PIGM, KPNA7, ENSG00000275871, TRMO, WDFY1, HIPK1-AS1, RNVU1-14, UNC119, AL359711.2, CDC42SE1, PDCD11, ETV4, FN3KRP, ZNF419, GTF3C3, DHX35, ENSG00000236307, AUP1, TRPV2, LYPLA2, IBTK,
CBX3P2, FTL, SCNN1G, BCKDK, SEZ6L2, PCID2, ARFRP1, ADCY9, AK2, FAM3C, POU2AF1, CUL4A, CTSB, TOMM22, DIAPH1-AS1, ZBTB11, PCED1A, LEO1, AP3S2, MAMDC2, ENSG00000259595, KANSL1, NOLC1, WDR74, KLLN,
ADAR, LOC124903567, FABP5P3, MIR153-1, E2F3, GPR6, MFF, USP30, ATP6V1C1, ADNP, LINC02532, TRAM1, TCF7L2, MYO9B, CCR10, PXYLP1, E2F6, PINK1, RPAP2, PTPRS, PLIN5, ATXN7, LPIN1, DLGAP4, AC087752.3,
IDH3B, USP44, DEDD2, CZIB-DT, TIMM23, PMF1, ENSG00000226465, MRPL3, PALMD, RGS9, MAN2B2, ZBTB4, MAP4, MYORG, AC134772.1, METAP1D, XPC, TSLIG3C, ARMC2, NSA2, PKIG, BANF1, GDF5, UBE2V1P4, NECAB3,
SPTAN1, BICD1, VPS13D, DCP1A, RSBN1, SRA1, SNORD26, PFKFB4, FNDC3A, ZNF892, CCDC88C-DT, AFMID, FSD1L, TIMM13, TSLIG3B, BDH1, ANAPC10, KDELR1, UBE2Q2P6, LNC-LBCS, EDF1, TERF2, RRAGA, ZNF155, ZNF112,
COMMD4, ENSG00000261717, MAFB, B2M, MFAP1, ACY1, AL589990.1, XBP1, ARL6IP5, GUCY1A2, KDM2A, ERBIN, RABGGTA, CCDC86, MGRN1, ZC3H7A, ENSG00000236617, TTLL1, CRBN, PSMD12, RPL7A, CSDE1, RSF1, MAP1LC3B, ENSG00000255054,
SLC31A1, CCL16, GNAI3, PPP5C, NKIRAS2, SMIM1, PSMD4, STARD4, EFCAB10, ZNF839, SHH, DRC3, TPK1, TMA16, AP001412.1, ARSG, ENSG00000233937, SUZ12, OTUD6B-AS1, ZNF444, ACP2, NPC2, PPM1M, H4C8, SPOP,
AC118658.1, ULK4, CFAP77, PWP2, PRR7, PTPRK, ENSG00000253552, ENSG00000229582, EXTL1, CTSA, RAD51B, RALGAPA1, OSBPL10, GNA12, SLC25A35, ENSG00000273674, LINC02259, IAH1, LYSET, NBPF25P, PSCA, ABCB9, C8orf33, UNC13A, ANAPC2,
ENSG00000266575, LINC00667, AC073389.1, WDR18, TJAP1, C17orf75, EIF3G, NAA38, HELQ, UGCG, ACOT13, PHLPP2, REPS1, BRD2, ZNF460, PTPRA, ENSG00000260420, CTIF, ENSG00000276718, ENSG00000256861, PDHB, C1GALT1, SNORD3J, PCNX4-DT, WDR93,
COA3, ZNF841, C11orf68, CD46, RPLP1, PTP4A2, SCAND3, NUCLEOLIN, ZNF549, TIAL1, WHR1, BTRC, DENND10, ACLY, HMGXB3, ENSG00000283299, PIK3IP1, ODC1, CARD8, DENND4B, GATAD2B, SOWAHC, ZNF251, ASH2L, VPS51,
RMP24, SF3B6, TMEM63A, XPNPEP3, TNFRSF1A, SHMT1, WDR26, SLC3A2, SCLY, SARS2, TTC38, C4orf46, SMG5, TLCD3B, BNIP1, ENSG00000261147, ZNHIT3, ENSG00000259784, PSTK, SH3GL1, NAF1, RWDD3, ACSL6, ENSG00000256377, FRG1-DT,
DDX52, IMPDH2, MARCHF8, WSB2, PAQR9, TTLL12, PKMYT1, VWA1, AURKAIP1, MPND, CAPZA2, GUF1, TGFBI, TTC14-DT, SLC35A3, CASP8, SLC22A9, ENSG00000255254, PSORS1C1, ZNF606, ACSM3, PABPC1, SEC14L1, TNFRSF10A, PUM1,
MYG1, ISOC2, SSR2, CPLX3, TBC1D8, ENSG00000282527, EIF3H, TEAD2, FBXO48, LINC01128, PLXND1, CKLF-CMTM1, ENSG00000272822, ENSG00000279692, GSE1, IQGAP3, COPS2, TRIR, HBS1L, H4C2, COG1, TBC1D13, ZC3H12A, SLC35B2, EIF5B,
AC009133.2, NUCKS1, SEC63, ENSG00000248275, LTBP2, AKAP3, WDR91, HSPD1, REXO5, HSPE1-MOB4, ENSG00000224157, NDUFB6, GYS1, ENSG00000279742, BSN-DT, TTC17, FITM2, PARL, ENSG00000216519, ENSG00000227110, ODAD4, TDRD10, NDUFAF6, FAM228B, EXOSC5,
ENSG00000259641, KRR1, SRSF5, ATP2B4, TTC4, PTPN14, ST6GALNAC2, ORAI3, PAK2, ATG12, CEPT1, RPS10, LRMDA, GPATCH2L, AP4B1, CBX1, SNX19, DNAJC11, C14orf93, NME9, IMMT, WASHC2FP, ENSG00000278144, ENSG00000235084, EEF1AKMT1,
KLHDC4, ENSG00000283196, UBXN6, ALG10, AC078802.1, ZNF606-AS1, ENSG00000269961, SHC2, AL353708.3, SVIL, ITFG1, GMEB2, ENSG00000261459, ENSG00000267422, SEMA6A, LRRC27, ENSG00000226747, TENT5A, CREBRF, WDR25, MAP3K9, ENSG00000224786, PARP10, ENSG00000232202, MRPS31,
SREBF2, SEC24D, MITD1, LOC105372705, ZNF337, ZNF354B, ATP6V0A1, ANKRD36, STARD3, INTS5, KCNIP2, SELENOP, GOLGA1, ENSG00000253603, ESPN, GRIN1, LOC101929270, SERGEF, ENSG00000230530, EBAG9, NME6, EML4, ENSG00000261431, ATP2A2, ARPP19,
LINC01730, TINAGL1, ZNF16, U2AF2, ENSG00000279613, VWA8-AS1, RCOR1, NDUFS4, RNF19B, ARL4D, CHRNB2, ZNF527, ERF, RNU5A-1, AC006449.6, CINP, DBF4, ACKR2, NQO2-AS1, ENSG00000272146, ENSG00000228616, HNRNPR, B4GALT6, KAT6A, ASL,
AL390294.1, UBE2F-SCLY, COPE, RAD9B, ENSG00000271430, IGLV1-51, SYMPK, GNAL, TRAPPC12, RNF128, ORMDL3, EMC1, RASAL2, NIPSNAP2, ZNF391, ENSG00000271855, MASP1, LTBR, AL356309.1, PRCC, ZNF526, BRME1, CAMTA1, CNOT10, FOXRED1,
DIP2C-AS1, ARMC5, ENSG00000223725, TRA2B, CROCCP2, HYAL1, ENSG00000267750, AC010504.1, PIGQ, UBE2L3, PAK4, BCL10, ADRM1, ZNF620, NADK, BMS1, TIGD1, RAB3IL1, PRRT3-AS1, LINC01970, MAST1, ACBD7, ENSG00000225640, ZMIZ1, ARK2N,
CEMIP2, MIR3913-1, MED15, ENSG00000260342, KRTCAP2, NCSTN, AC254633.1, SENP5, CHD8, ZKSCAN4, LANCL1, COA6, IL18R1, RNU5B-1, POLR3D, LAMTOR1, VMA12, ISLR2, NUTM1, BOD1L1, BMP2K-DT, CRYM, AL161937.1, ENSG00000279859, MIR17HG,
MAP4K3-DT, TEPSIN, ELMOD3, POLE, CASP9, SEC1P, PITRM1, C2orf76, PITX3, CDIPT, HNRNPK, CCDC40, TAF11, CCDC18, RWDD3-DT, SLMAP, COPA, RABL2B, PMF1-BGLAP, AC011445.2, GATAD1, MGMT, RO60, THAP7-AS1, CASP4,
E2F2, CGB2, KIF11, AC145285.3, PTPN11, ITGB1, SCARNA2, OSCP1, PPP4C, KMT5A, MDH2, ENSG00000233098, ATG14, CYP4V2, LRRC58, TRAPPC4, NHSL1, TTC1, SLC7A5, PICK1, ENSG00000272916, DIABLO, AP3B2, HYOU1, DNAJA2,
LRAT, NPTN, ARHGAP40, EME1, CIAO1, STAG3L5P, MIR4449, ETFDH, MRPS18B, PIGC, MOB3A, FOXRED2, POLR2M, TMEM198, STMN1, UTP23, WASHC4, SPATS2L, LINC01101, INTS8, NECTIN1, ZNF696, AC128709.3, PHF20, ENSG00000258924,
USPL1, AC026401.1, AMBRA1, MRPL38, MOGAT1, PPP1R10, SLC33A1, DBP, R3HCC1, VILL, GGT1, SLC39A3, SNX30, ZNF579, ATF7IP2, GPR160, ENSG00000272086, SPRED2, RNF43, MRPS15, MIR4470, ZNF573, ADSS1, APOF, CCDC126,
DKC1, KPNA2, PRIM2, SLC35B1, KBTBD4, ARHGAP42-AS1, CHILL1, PBX2, FBN3, VPS33A, ID2-AS1, ACAD9, LINC01484, HMGN2, MIR3131, TGOLN2, TINF2, MRPL39, NEU1, GEMIN7, PDRG1, SLC7A6OS, ENSG00000230570, RNU5D-1, KCNB1,
CHD6, KCNC1, ZBTB35, AGBL5, ARPC5L, LENG9, TTC14, PICALM, POLG-DT, YKT6, LTBP4, RNU7-1, DMGDH, MIR3190, MCRS1, CD247, ARX, GCC2-AS1, RPL9P12, MIR3926-2, PROSER1, MIR5708, HYCC2, HTRA2, BANP,
F5, ZNF223, NDUFA6, IDE, GFI1B, LOC101929609, SETD5, AC083843.2, STK32C, RPE, SMPD2, SIL1, AHCTF1, SLC45A4, PIK3CA, MBD6, MIPEP, TSNAX, RNF216, TRMT61B, C1QL1, DCLRE1C, MCM8, ACSS3, BAMBI,
CRTC1, EPHA5-AS1, RPS15, TNRC6B, TMX3, ENSG00000271853, RLF, C19orf53, ADAP1, COQ8B, ASGR2, SPPL2A, ATXN1, IRF3, RPL29, LAMP2, L3MBTL1, CCDC186, FBXO44, SFPQ, TOR1B, RRP7A, SMCHD1, MRPL9, AC098934.4,
SART1, RAB18, CNKSR3, LOC124906195, CREBBP, PTGR2, ENSG00000254678, LOC124904242, WDR55, ENC1, KRT8, DNTTIP2, AC096920.1, TAF13, ERH, DHX29, TCHP, ENSG00000250362, EPS15, MOAP1, MIR548H2, COX15, TMEM120A, AHCYL1, CNTNAP1,
S100P, TTPAL, DLG1, RPP38, PEX5L, LARP1, UBXN1, COPS7A, ADGRL1, H2BC7, RBM22, SOCS3-DT, SNORD12C, STMN3, SLC30A6, TMEM43, AC010319.5, MIR9-3HG, GLRX3, ZNF529, FANK1, CHCHD4, ANO10, RPS20P28, DISC1,
DCLK3, MAGOHB, YBEY, TXLNG, TP53, AC137590.2, MIR99AHG, ENSG00000268061, ENSG00000276302, TRMT10C, VGF, IST1, FASTKD1, NXN, UQCC6, WDR31, PRKCSH, CAMSAP2, LRP2BP, C12orf43, AK3, FGA, DDX11L5, IER2, MCM7,
TNKS, GDF9, ENSG00000235214, SLC12A2, HIF1AN, SLC22A11, SEMA3B, MIR3912, LOC124904795, VSNL1, CD8A, SLC30A6-DT, ZNF266, LINC01124, MIR4505, LITATS1, EPHB3, AL356652.1, NEK3, CCDC144NL, ADH6, KLB, PMEL, SLC2A8, AP003419.3,
LIPT1, SLC1A4, FAM220A, AC007601.2, CPAP, IL17RB, AC111149.2, EI24, BCAS2, ATP1A1-AS1, STIL, SEPTIN1, ARFGEF3, DVL1, POGK, FBXO34, ZNF644, TNIP2, GTF3C2-AS2, ATP5MC2, SETMAR, SMIM5, PAK1IP1, CLDN23, C2CD2,
CRIPTO, SMARCC2, PANK1, ZNF354A, TMC8, SCTR-AS1, LRRC37A3, SERPINE1, TRAPPC5, FAM86HP, CDC25A, BOLA1, RPS16, MDM2, GRM2, PRKAB1, LRIG1, FAM114A2, INTS6, MRTO4, DYM, SLC35E1, IFT46, TM4SF5, WRAP53,
MT1X, HELB, SH3YL1, ZNF263, TMEM141, LY6G5C, SNAP25-AS1, ARMC8, AC104187.1, NMT1, SNORD13, AC004069.1, SLC12A4, RNU5E-6P, MIR193A, MAP4K3, ZNF394, ANKRD1, AL139099.4, RBPMS, NIBAN3, CLDN14, ENSG00000198948, RPL13A, IPPK,
TPM4, RGMB, IL1RN, CPOX, FLYWCH1, MED15P9, CDC50A, HES4, LINC02569, SUGT1, OXR1, LINC02352, RAB43, SNRPB, IER5, WFDC3, B3GNT4, RNVU1-15, ISCA2, SMYD2, ZNF566, ANKRD40, AFP, DSEL-AS1, NRM,
CHN2, PTPN4, COX10, NXF1, COLEC11, SPDL1, RPL21P42, SLC25A4, RNU6-728P, CHEK2, KAT5, JOSD1, RNVU1-28, AC023906.3, CCZ1B, LARS2, CYREN, CFAP20, H2AC7, THEM4, NFS1, WDR24, RPL11, TBC1D16, DCXR-DT,
FANCD2, SH2D6, VPS37D, SSBP4, TMEM14C, SUN2, PPIH, TBCC, RAB21, TSPAN10, TOMM6, ATP8B1-AS1, AP2S1, ENSG00000272384, AC133550.3, NUDT17, NDUFA11, POLR2I, RN7SL346P, SLC2A4RG, MIR4437, NDUFV3, GALM, ENSG00000256514, ITGAV,
SIRAL2, IER5L, VAC14, CPLX2, NDUFAF1, MED9, ENSG00000255517, CHSY1, ENSG00000230555, ENSG00000257921, ENSG00000275634, PPIP5K2, RBBP6, UBA52, SIRT1, LOC124904634, AC016773.1, RMC1, LINC00957, SRCIN1, YME1L1, LIG1, CRYGC, TAOK2, BAHCC1,
ENSG00000279852, PRND, VRK1, POLR2K, TCF12, BTG1, STX3, RPH3A, HNRNPUL2, FOXQ1, SRRM3, MPG, GUSBP1, ZBTB25, PCCB, HNRNPH3, ADGRB3, METTL15, MTREX, RN7SL3, DNTTIP1, ADAMTS17, SUMO1, BSX, ERG28,
GPER1, UQCC3, AC015795.1, PRCP, FAM187A, LINC01549, LEMD3, AL157400.3, FAM234A, ASPH, ENSG00000260742, ENSG00000269139, ABCB10, PRKACA, ACTR2, ENSG00000244167, RNF103-CHMP3, IRGQ, GPS2, ARHGEF17, DDIT4, CCDC71, ZFAS1, GPR137, MPI,
ENSG00000247317, ENSG00000258674, LOC124904695, PRR4, GOLGA7, HAUS5-DT, MMS22L, ENSG00000255992, BPNT1, AGPS-DT, PAFAH1B2, TRAIP, TRIB1, VASP, EPB41L4B, AP001107.3, DDX11L10, PKD1P6, FNBP1, ENSG00000272721, MST1R, SLX9, FRS3, ENSG00000260338, TRGV7,
HPD, FAM3B, EMP2, FGL1, ENSG00000280151, RBFOX2, LINC02166, LRRC40, F7, ATP13A4, RNF11, PLXDC1, ENSG00000224988, ENSG00000283590, ABHD14A, CNTD1, ENSG00000224897, URGCP, PSMB6, FBXL12, ADCK5, WDR70, ENSG00000263293, RNU6-1, ENSG00000260729,
CDCA8, DMTF1-AS1, DUSP12, SART3, COA7, CENPC, ENSG00000280607, SIRT6, ENSG00000258186, FAM186A, SUPT4H1, UNKL, ENSG00000268643, AXIN2, SNORD48, TEAD4, TCEA1, CHCHD7, RBM42, BBS10, SUPT5H, AC125494.1, BZW1-AS1, GLB1L, TGS1,
RPL27, C9orf163, AC068675.1, ADCY6-DT, BRF2, NDUFC2-KCTD14, MEF2A, CHID1, TAF3, TGDS, ENSG00000254610, METAP2, ENSG00000260657, MALAT1, FBXW2, STK4-DT, CACNG2, SCP2, PFN2, ENSG00000280671, ENSG00000267740, GOLT1A, KHK, SFRP4, HTR5A,
ENKD1, LYPLA1, GNB1L, C22orf46P, SLC44A1, AP003068.1, FAM151B-DT, DCPH1, TIMP2, NPAS1, ENSG00000267228, RNU12, NOL9, BORA, TEX264, RHOT2, LTA4H, ENSG00000258653, ERI1, METTL1, NTAN1, RRP8, SNORD27, CLCF1, RINT1,
LRRC28, NR3C1, PDXK, STX8, NOP14, USP4, EDC3, NFE2L2, LINC00869, TPM1, ENSG00000245910, ABTB2, CCNP, SOS1, SCGN, DHRS13, USP8, ENSG00000181135, TRIM52, LYPD5, HNF4A, RANBP6, AAAS, RSL24D1, SULT2A1,
C11orf91, MEPCE, CDK5RAP2, PLPP6, SCAND1, IRF9, YPEL3-DT, RBM45, NAT10, UMPS, POLDIP3, MIEN1, STAG2, PTRHD1, PC, DPP3, NDUFC1, RNF213-AS1, LMCD1, HBP1, TOLLIP-DT, NCAPD2P1, AC022098.2, LOC124904154, EIF6,
ENSG00000269476, SESN2, GMFB, RPL22, MORC3, TAF9B, SKIC2, MASTL, ZNF543, PROX1, TMEM267, LACTB2, POLQ, DNMT3A, UBE2Q1, ENSG00000234690, ENSG00000270299, H3C12, RBM4, RASA1, CCDC157, NAA20, AL807757.2, SPHK2, AC245052.1,
C3, COL16A1, RNU6-645P, MYNN, ATP5MC3, TOGARAM1, USP54, IDI1, RPS18, COPS6, TTC39A, ZFP1, NOXA1, TLE1, FKBP15, MRPL44, SUPT3H, TMEM250, DIP2B, LOC105377329, PPM1D, DGAT1, COG2, AC092431.1, ZNF26
